Organism: Homo sapiens
Source: Harmonizome dataset GeneRIF Biological Term Annotations
Set type: biological term
Association: gene-biological term associations from literature-supported statements describing functions of genes
Measurement: association by literature curation

Genes (19):
CASP3, NUDT9, HMGCL, PALB2, ISG20, PCNA, PARP1, TRAF6, POLL, AGER, IGF1R, PGK1, CMTR2, BCL2, RPA2, INSR, TRPM2, FPGT, SNRPA

Set: ribose
Any aldopentose where the open-chain form has all the hydroxy groups on the same side in the Fischer projection. Occurrs in two enantiomeric forms, D- and L-ribose, of which only the former is found in nature. (Chemical Entities of Biological Interest Ontology, CHEBI_33942)
